# Urachal cyst

Organism: Homo sapiens
Source: Enrichr library Rare Diseases AutoRIF Gene Lists
Set type: genes associated with a disease
Resource: https://amp.pharm.mssm.edu/geneshot/

Genes (21):
STAT3, MLANA, PPARA, INS, ADM, SMS, MITF, CEACAM5, GAN, MSC, PTH1R, CRP, TNF, MSN, PTH, SACS, BCR, ALK, POLE, RHO, ACE
